# Hypopituitarism

Organism: Homo sapiens
Source: Harmonizome dataset DISEASES Text-mining Gene-Disease Association Evidence Scores 2025
Set type: disease
Association: gene-disease associations from automated text-mining of biomedical literature
Measurement: association by text-mining

Diminution or cessation of secretion of one or more hormones from the anterior pituitary gland (including LH; FOLLICLE STIMULATING HORMONE; SOMATOTROPIN; and CORTICOTROPIN). This may result from surgical or radiation ablation, non-secretory PITUITARY NEOPLASMS, metastatic tumors, infarction, PITUITARY APOPLEXY, infiltrative or granulomatous processes, and other conditions.. A condition of diminution or cessation of secretion of one or more hormones from the anterior pituitary gland. This may result from surgical or radiation ablation, non-secretory pituitary neoplasms, metastatic tumors, infarction, pituitary apoplexy, infiltrative or granulomatous processes, and other conditions. (Experimental Factor Ontology, EFO_0001380)

Genes (760):
POMC, PROP1, HESX1, POU1F1, IGF1, PRL, LHX4, GHRHR, ESX1, LHX3, GH1, GHRH, LOC102723407, SOX3, GH2, AVP, GHR, RNPC3, TRH, CSH1, INS, CSH2, TBX19, OTX2, IGLL5,
GNRH1, PCNT, SST, TSHB, IGFBP3, PROKR2, CRH, MZB1, MS4A1, ORC4, MS4A2, GLI2, IGSF1, CD27, GCG, ORC6, GHSR, JCHAIN, CTLA4, POC1A, TCL1A, ANOS1, CD79A, NKG7, TRHR,
FSHB, BTK, CHD7, CEP152, GNRHR, OXT, PITX1, CDT1, CD19, SHOX, FCER2, SOX2, RTTN, GHRL, CD1C, CNTLN, SHBG, CD274, SHH, FCRL5, SIX3, TG, GZMK, AIP, TACR3,
PDCD1, NSMCE2, GPR101, LARP7, TRAIP, CD38, CDK5RAP2, VPREB3, CD3D, CDC6, CDR2, LEP, CD79B, SSTR5, WDR4, CEP63, SIX6, FGFR1, GNLY, PITX2, IGF2, MKI67, PROK2, CRIPT, TAC3,
NSMF, PRDM1, CD4, MEN1, CD8A, XBP1, FGF8, KISS1R, CCR7, AICDA, GPR183, NR5A1, TNFRSF13B, TPO, LYZ, BCR, CDC45, SSTR2, CD3E, NR0B1, NKX2-1, CDON, GMNN, CRP, PNPLA6,
SERPINA7, HLA-DRA, BRAF, IL4R, MAGEL2, ALB, KISS1, REN, AMH, DONSON, BANK1, EIF2S3, CSHL1, GLI3, FCER1A, CD1E, HS6ST1, PLK4, WDR62, GZMH, GPT, SDC1, HNF1A, CD1A, FCGR3B,
TNFRSF17, TP53, IL6, CEP135, METTL1, SYP, STIL, CD5, IGFALS, CD3G, LSM2, IL7R, PTH, CD1B, IGSF10, BCL6, CD68, USP8, GNAS, RGS13, PCSK1, CD8B, BMP4, TNF, GZMA,
ABCC8, SNRNP48, PAX6, FGFBP2, RPH3A, TBC1D32, SUCO, IGFBP1, PAPPA2, IRF4, LILRA4, RGS18, CCDC141, POC1B, FCGR3A, CD69, ZIC2, SRY, FCRL4, HSD11B1, ASPM, CXCR5, PAX5, PPBP, SEC11C,
CD1D, ITGAX, IGLL1, ARNT2, CD86, SASS6, CR2, IL17RD, MCM5, CD24, SSTR1, PRLR, IYD, CD74, IGF1R, STAT5B, KCNJ11, AIRE, AFP, CXCR4, GPR161, GZMB, PDCD1LG2, SSTR3, IFNG,
TCF7, IL1B, NIN, NR3C1, SLC4A10, IFI6, KLRB1, FOXA2, SMC5, OBSL1, MCPH1, SEMA3A, FCN1, LHX2, ORC3, CTNNB1, PTPRC, CD72, NF1, CUL7, MC2R, FKBP11, FEZF1, FOXP3, DMXL2,
NCAM1, CD83, CD80, TGIF1, ISL1, CCDC8, IFI44L, DRD2, INSR, KLRF1, HLA-DRB1, LEF1, ACE, NFKB2, SERPINA6, CLEC9A, DNA2, IFNA1, TGFB1, CD40, IL2, TBX21, COG4, CD28, ISG15,
ADIPOQ, MKRN3, CD40LG, ESR1, CD22, DUSP1, MC4R, PRKAR1A, BGLAP, FLRT3, HLA-DRB5, ZBTB32, TSHR, PRPF31, TNFRSF13C, GATA2, GLI1, MME, NCOR2, NSMCE3, DUSP5, BLNK, SNU13, BACH2, SPRY4,
IL10, ORC5, SOX10, TBL1X, RBBP8, MTOR, XRCC4, MCM7, HSD11B2, AKT1, DUOXA2, CD207, PXDN, SIM1, ATRIP, CD163, KATNB1, CLEC4C, IFITM1, TCF7L1, USP48, TNFSF13B, ORC1, SOX9, CDKN1B,
PXDNL, STMN1, C1QA, IFITM3, INSL3, KLRD1, IL3RA, ELL3, CHGA, AGRP, IFIT3, CEP192, LGALS1, MYC, PRPF3, CYP19A1, FCRL3, WDHD1, VPREB1, HLA-DQA2, CTSW, CXCR3, HLA-DQA1, NDN, IRS4,
IGFBP2, CEP120, TNFRSF1B, LEPR, CXCL13, TDRD6, CLEC10A, FGF17, VWF, CD34, DNTT, NUDT10, ROBO1, FGF10, NEUROD1, NPY, ACE2, GAPDH, COL1A2, FOXE1, HID1, TMEM67, XCL2, F2, RBM28,
GNAL, OTUD4, MCM4, FSHR, XCL1, PTCH1, CDKN1C, SNRNP200, AQP2, GINS1, SSR4, PIK3CA, CCR6, MEF2B, ACTB, FOXH1, ALMS1, CCRL2, NDE1, KIF7, CCDC191, GFAP, GPT2, HYLS1, GATA3,
NES, FOS, INSM2, PLD4, OFD1, CCL5, PTPRN, POU2AF1, NEUROD4, OR6V1, EGFR, ATR, S100A12, LAG3, IFT172, IRF8, KIAA0586, IL2RA, IL1A, ZNF683, CEP164, IHH, ENO1, AR, EOMES,
CYP21A2, SERPINA9, STAT1, LIG4, IFNA2, ITGB7, PLPP5, NOTCH2, PRPF4, PIGR, BCL2, IL4, PIK3CD, BLK, PCNA, SEMA7A, SCG2, TPSAB1, HLA-DPA1, FGR, TBX3, PMEL, OR2T29, TIGIT, CCL3,
HLA-A, PIK3CG, MAF, JAK2, MGMT, CD2, JUN, EMX1, THRB, RNF216, CD84, KIT, CKB, SLC30A8, ALPP, CEP41, APOB, NFKB1, PAX8, FOXP1, PIK3CB, DUSP8, STAT5A, CCL2, ICOS,
FOXL2, COL1A1, CD180, IL32, CC2D2A, POLR3A, VCAN, ITM2B, S100B, GLP1R, CXCL9, RPGRIP1L, CD37, IFI27, VAX1, CKM, CXCL8, CKMT1B, CXCL12, CNTRL, KLRG1, HHIP, RAG1, POTEF, HFE,
POLR3B, CEP290, HAVCR2, CKMT2, SLC30A10, SLC16A2, DBF4, FGF18, CHEK1, IFNA5, ENO2, PTPN11, LHX1, OTX1, HVCN1, IFNA4, CCL4, SMPD3, JUND, CYP17A1, ZNF335, B2M, SOCS2, APOE, FGF4,
F3, IFNA17, IGFBP5, IER2, IL17A, CGA, IFI44, DLK1, EBF1, IFNA13, LY9, IFITM2, FGFR3, DERL3, IFNA7, IFNA16, IFNA10, ACAN, IFNA21, IFNA8, IFNA14, IFNA6, SNRPN, PCSK2, WDR11,
GNB1L, PF4, CYP11A1, CNTROB, ITM2C, WNT4, FAM90A1, EGR1, IFT80, HLA-DQB1, FCER1G, TCTN1, CD70, CCDC74B, PRKACB, CCL3L1, IRF7, HLA-C, PRTN3, GFRA2, ARL13B, TOP2A, H3C12, TUBGCP6, STAT3,
DCHS1, FOXG1, ZCCHC8, FGF3, CEP131, H3-3B, CCL19, NR4A2, CCND1, ATM, PHC1, FDCSP, C1QB, OR10T2, NR4A1, NKX2-2, OR3A1, IFIT2, MC3R, EGF, HOPX, HBB, FGF7, S100A4, ATP12A,
MNDA, ATP4A, TLE1, FGF9, IFIT1, APOC1, CABLES1, FCGBP, FGF20, H3C13, TNFAIP3, CXCR6, CD200, TUBA1A, BBS4, SLAMF7, BLOC1S2, SOX4, SPIB, RAB2A, IL21R, KRAS, OR10K1, AHI1, CSF2,
COL3A1, AVPR1B, WFS1, MCM10, ISG20, ZRSR2, KIAA0753, CDKN2A, FGF6, H3-5, PTTG1, H3-4, CETN2, LYVE1, TNFRSF10A, LGALS3, KRT8, AKAP9, SERPINA1, SLC20A1, FGF22, FGF5, C1QC, GAD2, FGF16,
IRS1, MCM6, PRKACG, KNL1, PRPF8, TP53BP1, SMCHD1, NOTCH1, ICAM1, TMEM231, PRKACA, C1orf54, AIM2, ERBB2, FGFR2, SLC44A4, KLK3, PPARG, TUBB2B, ASPH, DUOX2, AGT, GZMM, ANKRD33, CXCL10,
IFI30, ITGB1, GINS3, MX1, ITGB2, KRT18, ZNF316, DPP4, NPAP1, SERPINE1, IL7, HMGA2, DUSP6, ITIH4, EPCAM, NODAL, CD160, NEDD1, OR2M4, MCM3, SOS1, PECAM1, CENPF, ZAP70, KCNQ1,
LHB, HCRT, TXNRD2, SH2B1, ACTA2, GCK, ANXA1, CREB3L2, FCRLA, TCTN3, SNED1, PRIM1, NPHP1, CYP3A4, CD44, NRAS, GINS4, TNFRSF4, SOX5, DISP1, CIITA, FGF2, CRTAM, POU3F4, PIBF1,
YBX3, MARCKSL1, DUSP2, SMARCB1, BTLA, H4C6, PMM2, PIK3C2A, MAFB, CD52, BDNF, SLC16A1, MKS1, MAP2K1, TNFRSF25, APOA1, SEMA3E, FOSB, TNFRSF9, TRIM8, SMARCA4, PTEN, SOX21, FCGR1A, ZEB2,
PLVAP, CST7, NPHP4, RAB3D, CYP11B1, GLI4, JAG1, CASR, TOX, XYLT1
